NFATC3 (nuclear factor of activated T cells 3)
Homo sapiens, ChEA3 tissue library, urinary

Content: genes co-expressed with the factor in samples of this tissue

Co-expressed genes (300):
RP11-885B4.2 RP11-295P9.13 ANTXRLP1 BMS1P7 CTD-2666L21.1 SPTLC1P1 TRGV1 RP11-236F9.2 AC016582.2 RP11-403I13.9 CTD-2285G11.1 LGALS9DP SIGLEC22P CCL27 CEP164P1 RP11-697N18.3 RP5-937E21.8 MRPL35P3 PPP1R2P1 ENPP7P1 DEFB109D PGBD4P3 RP11-505K9.4 CTD-2313N18.7 RP4-614O4.11
BMS1P21 PKD1L3 PFN1P3 RP11-369J21.13 SRP54-AS1 RP11-407P15.1 XX-FW81066F1.2 PFN1P4 RP11-382B18.5 AC130709.1 AC007272.3 OR52H2P RP11-402G3.5 YTHDF3 RP11-508N22.9 STRIP1 FAM238A H3P4 TAS2R12P VPS11 MISFA FAM187B2P RP11-193F5.4 IDSP1 TRGV2
RP11-123K3.4 RP11-84A14.6 AP002884.2 RP11-301M17.1 RP11-343C2.9 RP13-33H18.1 OR52V1P ADAM20P1 RP11-77K12.5 GLUD1P2 RP11-474N8.9 RP11-756A22.7 AC018804.6 RP11-402G3.3 PARP4P3 MIPEPP3 RP11-157L3.6 HMGN2P28 RPL23AP51 CTXN2 RP11-848G14.2 OR2A1 CCDC192 RP11-73B2.6 PRSS51
RP11-303G3.6 RP11-23J9.7 RP11-403P17.5 AF011889.5 PFN1P8 RP11-586K12.13 RNASE3 PGA5 SUGT1P1 ZBTB32 RP11-119D9.4 TRGV3 CSNK1G1 BMS1P4 RP11-795F19.5 AC090958.5 RP4-777O23.3 CTC-295J13.3 HCG27 MBL1P UBXN8 AC131097.4 SYNJ2BP-COX16 ZNF705EP TEX12
TEX21P CYP2G1P AC005779.2 OR5BK1P ZFP90 ZNF705A C14orf180 SMURF2P1 LMO7DN RPS10P2 RP11-574K11.31 RP11-266K4.1 PIK3R6 AC055876.1 RFPL1 RP11-727A23.1 WASHC2FP GPR79P CR848007.2 OR5AH1P GOLGA8M ANOS2P RP3-465N24.5 CCDC180 RPL23AP34
RP11-23J9.6 RP11-274B21.13 RP11-506K19.1 RPS3AP34 RP11-605P22.1 AC023908.1 DEFB109B RP11-403F21.4 RPL23AP1 RP11-100G15.10 RNASE2 RP1-302G2.5 BMS1P12 LA16C-306E5.2 RPS21P4 SPDYE18 NKAPP1 RP11-58C22.1 PPP1R2 AC243587.1 HMGN2P5 GLUD1P6 CCDC196 RNASE4 AC213203.1
NR2E3 HSFY2 AC144568.4 OR7E47P PHF24 PFN1P6 XXBAC-BPG181B23.6 IGKJ2 AC004381.8 RP11-1223D19.2 CYP4F25P KCNIP2 RP11-903H12.5 ANKRD62P1 RPL23AP53 UBE2L2 TBC1D26 RAB40AL RP11-50E11.2 RP11-98L12.2 LINC00674 TSTD3P RPS4XP16 REP15 GLUD1P3
ARSLP1 TRIM26BP GJA9 BLID AGAP13P RP11-472I20.5 RP3-511B24.5 AGAP10P POM121L9P RP11-727A23.8 RP11-100G15.12 GS1-259H13.13 GCSHP3 FAM86FP EEF1DP7 RP11-643G16.4 CHRM1 RP11-262H14.11 TPTE2P6 RP11-404P21.9 HEATR4 HMGN2P27 PARGP1 RP11-119F19.4 RP11-15H20.8
RP11-244K5.6 RP5-875O13.6 OR6E1P ABHD16A SUGT1P3 AC092835.2 ULK4P2 PTCHD3P1 EEF1DP2 AC009120.3 RP11-574E24.3 RP11-81A22.5 SIGLEC16 RSU1P3 TPTE2P3 BTNL10P RP11-134E15.1 HCG22 RP11-12A20.11 AC027682.1 RP11-495P10.10 FAM86HP PSPC1P1 CC2D2B RP11-69H7.2
OR51K1P TSSK1B RP11-340E6.1 GBGT1 ZBTB45P1 RRN3P2 OR3A3 TDH ADAM21 RP11-134G8.6 ESRRAP2 RP11-529H20.3 TRBV27 MRPS31P4 RP13-210D15.4 WASHC2EP ACKR5 RPL13P6 RP11-113D6.10 TIRAP RP11-213G2.1 DCP1A GS1-114I9.3 AC018735.1 ST7
RP3-370M22.8 NPPA SPAAR AC007875.2 RP5-1173I20.1 RP11-763B22.3 SERGEF ANG RPSAP41 MICE RP1-172H20.4 INHCAP KRT18P12 RP11-231C14.6 PDXDC2P HMGB1P35 RP11-96L14.7 DEFB109A RP11-146B14.1 NINJ2 ZNF512 C3orf86P TRIOBP ACOT6 RP11-55J15.2
SULT1A3 RP11-27I1.4 EIF4ENIF1 RP11-353N4.5 KCNK4 IGHE RP11-74M13.5 CLDN34 FAM91A1 VENTXP6 RP11-1221G12.2 MBL3P KRTAP5-2 BTG1P1 RP11-17M15.2 ZFP92 RP11-43F13.1 RP11-458D21.5 RP11-89K11.1 RP11-343C2.7 AC010547.9 HNRNPA1P7 RP11-464D20.2 RP1-37E16.12 AP003419.11
